# CoA-ligase activity

Organism: Rattus norvegicus
Source: Gene Ontology annotations
Aspect: molecular function
Evidence codes: IBA biological aspect of ancestor; IEA electronic annotation

Catalysis of the reaction: substrate + ATP + CoASH = AMP + diphosphate + substrate-CoA.

Genes annotated directly (1):
- Acsf3 (acyl-CoA synthetase family member 3): enables, IBA

Genes annotated directly: enables, IEA (4):
- Slc27a5 (solute carrier family 27 member 5)
- Slc27a3 (solute carrier family 27 member 3)
- Slc27a2 (solute carrier family 27 member 2)
- Slc27a6 (solute carrier family 27 member 6)

Further genes annotated to more specific terms (24):
- Slc27a4 (solute carrier family 27 member 4)
- Acsl3 (acyl-CoA synthetase long-chain family member 3)
- Acsf2 (acyl-CoA synthetase family member 2)
- Acss3 (acyl-CoA synthetase short-chain family member 3)
- Acsl4 (acyl-CoA synthetase long-chain family member 4)
- Acsbg1 (acyl-CoA synthetase bubblegum family member 1)
- Acsl5 (acyl-CoA synthetase long-chain family member 5)
- Acsbg2 (acyl-CoA synthetase bubblegum family member 2)
- Acss1 (acyl-CoA synthetase short-chain family member 1)
- Acsbg3 (acyl-CoA synthetase bubblegum family member 3)
- Acsm3 (acyl-CoA synthetase medium-chain family member 3)
- Aacs (acetoacetyl-CoA synthetase)
- Sucla2 (succinate-CoA ligase ADP-forming subunit beta)
- Slc27a1 (solute carrier family 27 member 1)
- Acsm1 (acyl-CoA synthetase medium-chain family member 1)
- Acsm5 (acyl-CoA synthetase medium-chain family member 5)
- Dip2a (Dip2 acetate--CoA ligase A)
- Acss2 (acyl-CoA synthetase short-chain family member 2)
- Acsm2 (acyl-CoA synthetase medium-chain family member 2)
- Acsm4 (acyl-CoA synthetase medium-chain family member 4)
- Suclg2 (succinate-CoA ligase GDP-forming subunit beta)
- Acsl1 (acyl-CoA synthetase long-chain family member 1)
- Suclg1 (succinate-CoA ligase GDP/ADP-forming subunit alpha)
- Acsl6 (acyl-CoA synthetase long-chain family member 6)

Identifier: GO:0016405
Parent terms: is a acid-thiol ligase activity
Child terms with annotated genes: acetyl-CoA synthetase activity (5); succinate-CoA ligase activity (3); benzoate-CoA ligase activity (2); acetoacetate-CoA ligase activity (1); cholate-CoA ligase activity (3); malate-CoA ligase activity (2); phytanate-CoA ligase activity (2); pristanate-CoA ligase activity (2); malonyl-CoA synthetase activity (1); fatty acid-CoA ligase activity (25)
